positive regulation of free ubiquitin chain polymerization
Homo sapiens, Gene Ontology annotations

Any process that activates or increases the frequency, rate or extent of free ubiquitin chain polymerization.

Identifier: GO:1904544
Synonyms: up regulation of free ubiquitin chain polymerization; up-regulation of free ubiquitin chain polymerization; upregulation of free ubiquitin chain polymerization
Parent terms: is a positive regulation of protein polymerization; is a regulation of free ubiquitin chain polymerization
Regulates: positively regulates free ubiquitin chain polymerization
Aspect: biological process
Evidence codes: IDA direct assay; ISS sequence or structural similarity

Genes annotated directly (2):
- AMBRA1 (autophagy and beclin 1 regulator 1): involved in, IDA PMID:31123703
- PINK1 (PTEN induced kinase 1): involved in, ISS
